Organism: Homo sapiens
Source: miEAA, miRTarBase mature

microRNAs (36):
- hsa-let-7b-5p
- hsa-miR-1-3p
- hsa-miR-125b-2-3p
- hsa-miR-128-3p
- hsa-miR-16-5p
- hsa-miR-1915-3p
- hsa-miR-2355-5p
- hsa-miR-28-5p
- hsa-miR-3139
- hsa-miR-3199
- hsa-miR-3613-3p
- hsa-miR-3617-5p
- hsa-miR-365a-5p
- hsa-miR-365b-5p
- hsa-miR-4279
- hsa-miR-4457
- hsa-miR-4487
- hsa-miR-4726-3p
- hsa-miR-4777-3p
- hsa-miR-498-5p
- hsa-miR-513b-5p
- hsa-miR-548aa
- hsa-miR-548ac
- hsa-miR-548ap-3p
- hsa-miR-548bb-3p
- hsa-miR-548d-3p
- hsa-miR-548h-3p
- hsa-miR-548t-3p
- hsa-miR-548z
- hsa-miR-641
- hsa-miR-665
- hsa-miR-6764-5p
- hsa-miR-6778-3p
- hsa-miR-6840-3p
- hsa-miR-708-5p
- hsa-miR-8052

microRNA set: NOP53
